GO term: negative regulation of protein localization to microtubule
Species: Bos taurus
Database: Gene Ontology annotations
Description: Any process that stops, prevents or reduces the frequency, rate or extent of protein localization to microtubule.
Identifier: GO:1902817
Synonyms: down regulation of protein localisation to microtubule; down regulation of protein localization to microtubule; down-regulation of protein localisation to microtubule; down-regulation of protein localization to microtubule; downregulation of protein localisation to microtubule; downregulation of protein localization to microtubule
Parent terms: is a regulation of protein localization to microtubule; is a negative regulation of protein localization
Regulates: negatively regulates protein localization to microtubule
Aspect: biological process
Evidence codes: IBA biological aspect of ancestor; IEA electronic annotation

Genes annotated directly (5):
- ABHD17A (abhydrolase domain containing 17A, depalmitoylase): involved in, IBA
- ABHD17B (abhydrolase domain containing 17B, depalmitoylase): involved in, IEA
- ABHD17C (abhydrolase domain containing 17C, depalmitoylase): involved in, IBA; IEA
- MAP1A (microtubule associated protein 1A): involved in, IEA
- TTBK2 (tau tubulin kinase 2): involved in, IEA
